Organism: Mus musculus
Source: Enrichr library MGI Mammalian Phenotype 2017
Set type: genes associated with a phenotype

Genes (27):
Bbs2, Rps7, Hsf2, Sox11, Ube3b, Bdnf, Foxg1, Zbtb18, Bbs7, Efhc1, Arl6, Zbtb20, Clcn3, Bbs1, Cdk5rap2, Cplx2, Pdcd6ip, Lrrtm1, Otx1, Shank3, Bicd2, Chd7, Ppp1r9b, Mkks, Bbs4,
Mboat7, Zdhhc17

Gene set: MP:0008283 small hippocampus
